Organism: Mus musculus
Source: miEAA, GO Annotations indirect mature

microRNAs (7):
- mmu-miR-3085-3p
- mmu-miR-301b-3p
- mmu-miR-3113-5p
- mmu-miR-3087-3p
- mmu-miR-3470b
- mmu-miR-3064-5p
- mmu-miR-1896

microRNA set: [2Fe-2S] cluster assembly (GO:0044571)
